Relations of Homo sapiens BTRC in curated interaction databases, through Pathway Commons (part 1 of 2)

BTRC interacts with AATF (BioGRID) [PMID 25900982]; AATK (IntAct/BioGRID) [PMID 35384245]; ABCD3 (BioGRID) [PMID 25900982]; ABRA (BioGRID) [PMID 33961781]; ACACA (BioGRID) [PMID 37689310]; ACACB (BioGRID) [PMID 37689310]; ACBD5 (BioGRID) [PMID 25900982]; ACIN1 (BioGRID) [PMID 36199071]; ACOT7 (IntAct/BioGRID) [PMID 28514442, 33961781]; ACTA1 (BioGRID) [PMID 36199071]; ACTB (BioGRID) [PMID 36199071]; ADAR (BioGRID) [PMID 27729454, 36252997]; AEBP2 (IntAct/BioGRID) [PMID 26091241, 28514442, 33961781]; AFG2A (BioGRID) [PMID 25900982]; AFG3L2 (BioGRID) [PMID 25900982]; AGO2 (BioGRID) [PMID 19647520, 36199071]; AHCYL2 (BioGRID) [PMID 33961781]; AKAP8 (BioGRID) [PMID 36199071]; AKT1 (BioGRID) [PMID 34941261]; ALB (BioGRID) [PMID 36199071]; ALDH1A2 (BioGRID) [PMID 25900982]; ALDH2 (BioGRID) [PMID 26091241]; ALDH3A2 (BioGRID) [PMID 25900982]; ALMS1 (BioGRID) [PMID 25900982]; ALPP (BioGRID) [PMID 28049764].
BTRC interacts with ALYREF (BioGRID) [PMID 36199071]; AMER1 (IntAct/BioGRID) [PMID 17510365, 25332235, 25900982, 28514442, 33961781]; ANXA2 (BioGRID) [PMID 36199071]; AP3B1 (BioGRID) [PMID 36199071]; APBA2 (IntAct/BioGRID) [PMID 28514442, 33961781]; APC (IntAct/BioGRID) [PMID 10074433, 10228155, 19615732, 25900982, 28514442, 29045831 and 2 more]; APEX1 (BioGRID) [PMID 28986522, 36045416]; ARG1 (BioGRID) [PMID 37689310]; ARGLU1 (BioGRID) [PMID 37689310]; ARID1A (BioGRID) [PMID 31210753]; ARIH1 (IntAct/BioGRID) [PMID 25900982, 27565346, 28514442, 33961781]; ARL6IP4 (BioGRID) [PMID 36199071, 37689310]; ASF1A (BioGRID) [PMID 24700029]; ATF1 (BioGRID) [PMID 36199071]; ATF2 (BIND) [PMID 15546613]; ATF4 (IntAct/BioGRID) [PMID 11238952, 16219772, 18052253, 19053519, 21516116, 21988832 and 6 more]; ATP5F1A (BioGRID) [PMID 36199071, 37689310]; ATP5F1B (BioGRID) [PMID 36199071]; ATP5MK (BioGRID) [PMID 25900982]; ATP5PO (BioGRID) [PMID 36199071]; ATXN2L (BioGRID) [PMID 36199071]; AURKA (IntAct/DIP/BioGRID) [PMID 17939994]; AXIN1 (IntAct/BioGRID/HPRD) [PMID 10228155, 22682247, 24976009, 25900982, 29045831, 29789528 and 1 more]; AXIN2 (IntAct/BioGRID) [PMID 32296183]; BAG2 (BioGRID) [PMID 25900982, 36199071].
BTRC interacts with BCL10 (IntAct/DIP/BioGRID) [PMID 17213322]; BCL2L11 (IntAct/BioGRID) [PMID 19150432, 22388891, 23912711, 26186194, 28514442, 33961781]; BCLAF1 (BioGRID) [PMID 36199071]; BHLHE40 (IntAct/BioGRID) [PMID 25202122, 26091241, 28514442, 33961781]; BLTP1 (BioGRID) [PMID 37689310]; BMI1 (BioGRID) [PMID 21430439]; BOP1 (BioGRID) [PMID 25900982]; BORA (IntAct/BioGRID) [PMID 18378770, 19615732]; BRD2 (BioGRID) [PMID 36199071]; BRD7 (BioGRID) [PMID 30940648]; BST2 (BioGRID) [PMID 19730691, 20980512]; BTG1 (BioGRID) [PMID 22975506]; BTG2 (BioGRID) [PMID 22975506]; BTG3 (IntAct/BioGRID) [PMID 28514442, 33961781]; BUB1B (BioGRID) [PMID 25900982]; C1QBP (BioGRID) [PMID 36199071]; C1orf210 (BioGRID) [PMID 33961781]; C1orf226 (BioGRID) [PMID 25900982]; CACHD1 (IntAct/BioGRID) [PMID 28514442, 33961781]; CALU (BioGRID) [PMID 36199071]; CAND1 (BioGRID) [PMID 25900982]; CAPRIN1 (BioGRID) [PMID 36199071]; CASP14 (BioGRID) [PMID 37689310]; CASP3 (BioGRID) [PMID 17217622]; CASP7 (BioGRID) [PMID 33961781].
BTRC interacts with CCDC138 (BioGRID) [PMID 25900982]; CCDC180 (BioGRID) [PMID 37689310]; CCDC22 (BioGRID) [PMID 23563313]; CCDC50 (BioGRID) [PMID 25900982]; CCNB1 (BioGRID) [PMID 25149538]; CCND1 (BioGRID) [PMID 18650423]; CCNE1 (BioGRID) [PMID 18851830, 23453757]; CCNF (BioGRID) [PMID 36114006]; CCT2 (BioGRID) [PMID 25900982]; CCT3 (BioGRID) [PMID 25900982, 36199071]; CCT4 (BioGRID) [PMID 25900982]; CCT5 (BioGRID) [PMID 25900982]; CCT6A (BioGRID) [PMID 25900982]; CCT7 (BioGRID) [PMID 25900982]; CCT8 (BioGRID) [PMID 36199071]; CD274 (BioGRID) [PMID 29160310]; CD6 (BioGRID) [PMID 33961781]; CDC20 (BioGRID) [PMID 18354482]; CDC25A (IntAct/BioGRID/HPRD) [PMID 14603323, 14681206, 14752276, 15536641, 15798217, 16338364 and 12 more]; CDC25B (IntAct/BioGRID) [PMID 15845771, 21807946, 25332235, 25900982, 26091241, 26496610 and 5 more]; CDC34 (IntAct/BioGRID/HPRD) [PMID 10531035, 10713156, 12037680, 19615732, 19945379, 20378537 and 5 more]; CDK1 (BioGRID) [PMID 25149538]; CDK5RAP2 (DIP) [PMID 25503564]; CELF6 (BioGRID) [PMID 31534127]; CENPW (BioGRID) [PMID 27861801, 29863914, 30267325].
BTRC interacts with CEP170 (BioGRID) [PMID 36199071]; CEP44 (BioGRID) [PMID 26091241]; CEP55 (BioGRID) [PMID 25900982]; CEP68 (IntAct/DIP/BioGRID) [PMID 25503564]; CEP97 (BioGRID) [PMID 36199071]; CHD1 (BioGRID) [PMID 28166537]; CHD1L (BioGRID) [PMID 37689310]; CHEK1 (BioGRID) [PMID 30428154]; CHPF (IntAct/BioGRID) [PMID 21988832]; CHUK (BIND/BioGRID) [PMID 12504025, 15994554]; CKAP5 (BioGRID) [PMID 25900982]; CLPX (IntAct/BioGRID) [PMID 19615732, 28514442, 33961781]; CLSPN (BioGRID) [PMID 16885021, 16885022, 18662541, 19270156, 19477924, 31362447]; CLTCL1 (BioGRID) [PMID 25900982]; CLU (BioGRID) [PMID 20068069]; CNOT1 (BioGRID) [PMID 25900982]; CNOT10 (BioGRID) [PMID 25900982]; CNOT11 (BioGRID) [PMID 25900982]; CNOT2 (IntAct/BioGRID) [PMID 28514442, 33961781]; CNOT9 (BioGRID) [PMID 25900982]; COL10A1 (BioGRID) [PMID 25900982]; COPS4 (IntAct/BioGRID) [PMID 19615732]; COPS6 (IntAct/BioGRID) [PMID 21145461, 26267535]; COPS7A (BioGRID) [PMID 27833851]; COPS7B (BioGRID) [PMID 27833851].
BTRC interacts with CP (BioGRID) [PMID 21988832]; CPSF7 (BioGRID) [PMID 36199071]; CPVL (BioGRID) [PMID 25900982]; CREB3L3 (BioGRID) [PMID 26108621, 27029215, 33961781]; CREBRF (BioGRID) [PMID 25900982]; CRY1 (BioGRID) [PMID 17463251]; CRY2 (BioGRID) [PMID 17463251]; CRYAA (BioGRID) [PMID 24453475]; CSF1R (IntAct/BioGRID) [PMID 35384245]; CSNK1A1 (BioGRID) [PMID 25900982]; CSNK2B (BioGRID) [PMID 20797629]; CSRP2 (BioGRID) [PMID 37689310]; CSTPP1 (BioGRID) [PMID 25900982]; CTNNA1 (BioGRID) [PMID 25900982]; CTNNB1 (BIND/IntAct/DIP/BioGRID/HPRD) [PMID 9990852, 10023660, 10074433, 10228155, 12114015, 12820959 and 55 more]; CTNND1 (BioGRID) [PMID 27316454]; CTTN (BioGRID) [PMID 22514278]; CUL1 (IntAct/DIP/BioGRID/HPRD) [PMID 9990852, 10023660, 10066435, 10531035, 10644755, 10713156 and 36 more]; CUL4A (BioGRID) [PMID 17079684]; CUL5 (BioGRID) [PMID 27910872]; CWC22 (BioGRID) [PMID 36199071]; DACT1 (BioGRID) [PMID 26091241]; DAP3 (BioGRID) [PMID 25900982]; DBN1 (IntAct/BioGRID) [PMID 21900206]; DCD (BioGRID) [PMID 36199071].
BTRC interacts with DCP1A (BioGRID) [PMID 25900982]; DCP1B (BioGRID) [PMID 25900982]; DDB1 (BioGRID) [PMID 17079684]; DDIT4 (IntAct/BioGRID) [PMID 19557001]; DDX1 (BioGRID) [PMID 36199071]; DDX17 (BioGRID) [PMID 36199071]; DDX21 (BioGRID) [PMID 36199071]; DDX3X (BioGRID) [PMID 36199071]; DDX5 (BioGRID) [PMID 36199071]; DEFA1 (BioGRID) [PMID 36199071]; DEFA1B (BioGRID) [PMID 36199071]; DEPTOR (IntAct/BioGRID) [PMID 21516116, 22017875, 22017876, 22017877, 26091241, 33995662]; DHX15 (BioGRID) [PMID 36199071]; DHX38 (IntAct/BioGRID) [PMID 28514442, 33961781]; DHX9 (BioGRID) [PMID 36199071]; DIRAS2 (BioGRID) [PMID 36199071]; DKC1 (BioGRID) [PMID 36199071]; DLD (IntAct/BioGRID) [PMID 26186194, 28514442, 33961781, 37689310]; DLG1 (IntAct/BioGRID) [PMID 12902344]; DLG5 (BioGRID) [PMID 25900982, 31787846]; DLGAP5 (HPRD) [PMID 12902344]; DOCK1 (IntAct/BioGRID) [PMID 25900982, 32203420]; DPCD (BioGRID) [PMID 25900982]; DSC1 (BioGRID) [PMID 37689310]; DSG1 (BioGRID) [PMID 36199071, 37689310].
BTRC interacts with DSP (BioGRID) [PMID 36199071, 37689310]; DVL1 (BioGRID) [PMID 25900982]; DYRK1A (BioGRID) [PMID 27807027]; E2F1 (BIND/BioGRID) [PMID 10766737, 11245432, 11799067]; E2F3 (BIND) [PMID 10766737]; E2F4 (BIND) [PMID 10766737, 11799067, 15525513, 15782160]; EED (IntAct/BioGRID) [PMID 28514442, 33961781]; EEF1A1 (BioGRID) [PMID 36199071]; EEF1G (BioGRID) [PMID 36199071]; EEF2K (IntAct/BioGRID) [PMID 22669845, 23455922, 23640883, 25900982]; EGFLAM (IntAct/BioGRID) [PMID 25900982, 28514442, 33961781]; EIF2S2 (BioGRID) [PMID 36199071]; EIF2S3 (BioGRID) [PMID 36199071]; EIF4A1 (BioGRID) [PMID 36199071]; EIF4A3 (BioGRID) [PMID 36199071]; EIF4G1 (BioGRID) [PMID 36199071]; ELAVL1 (BioGRID) [PMID 23115237, 33219221, 36199071]; ELF3 (BioGRID) [PMID 17491012]; ELMO2 (BioGRID) [PMID 25900982]; ELOC (BioGRID) [PMID 30267325]; EMD (BioGRID) [PMID 36199071]; EMG1 (BioGRID) [PMID 25900982]; EML5 (IntAct/BioGRID) [PMID 28514442, 33961781]; ENO1 (BioGRID) [PMID 22658674, 36199071]; EP300 (BioGRID) [PMID 19297328].
BTRC interacts with EPOR (BioGRID) [PMID 17327410]; ERBB2 (BioGRID) [PMID 33995662]; ERBIN (BioGRID) [PMID 25900982, 26056141]; ERH (BioGRID) [PMID 36199071]; EWSR1 (BioGRID) [PMID 36199071]; EZH2 (IntAct/BioGRID) [PMID 24469040, 28514442, 33961781]; FABP5 (BioGRID) [PMID 37689310]; FAF1 (BioGRID) [PMID 22730322, 28443643]; FAM120A (BioGRID) [PMID 36199071]; FAM168A (BioGRID) [PMID 36199071]; FAM219A (IntAct/BioGRID) [PMID 25900982, 26186194, 28514442, 33961781]; FAM98A (BioGRID) [PMID 36199071]; FANCM (BioGRID) [PMID 19270156]; FARSA (BioGRID) [PMID 36199071]; FBL (BioGRID) [PMID 36199071]; FBXO5 (IntAct/BioGRID) [PMID 12791267, 15469984, 25900982, 26091241, 28514442, 33961781]; FBXW11 (IntAct/DIP/BioGRID/HPRD) [PMID 10644755, 18354482, 19615732, 25900982, 28514442, 29150431 and 3 more]; FBXW2 (IntAct/BioGRID) [PMID 28090088, 28514442, 33961781]; FBXW8 (BioGRID) [PMID 21946088, 34478796]; FCHO1 (BioGRID) [PMID 33961781]; FGD1 (BioGRID) [PMID 15743413]; FGD3 (BioGRID) [PMID 18363964]; FLCN (BioGRID) [PMID 25900982]; FLG2 (BioGRID) [PMID 36199071]; FLNA (BioGRID) [PMID 37689310].
BTRC interacts with FMR1 (BioGRID) [PMID 36199071]; FN3KRP (BioGRID) [PMID 37689310]; FNIP1 (BioGRID) [PMID 25900982, 26091241]; FOXN2 (IntAct/BioGRID) [PMID 25609649, 28514442, 29396548, 33961781]; FOXN3 (IntAct/BioGRID) [PMID 28514442, 33961781]; FOXO3 (BioGRID) [PMID 20625400]; FSCN1 (BioGRID) [PMID 37689310]; FTSJ3 (BioGRID) [PMID 36199071]; FUS (BioGRID) [PMID 36199071]; FXR1 (BioGRID) [PMID 36199071]; FZR1 (BioGRID) [PMID 23972993, 32345958]; G3BP1 (BioGRID) [PMID 36199071]; G3BP2 (BioGRID) [PMID 36199071]; GADD45A (BioGRID) [PMID 26022109]; GANAB (BioGRID) [PMID 37689310]; GBF1 (BioGRID) [PMID 25900982, 29898406]; GGNBP2 (BioGRID) [PMID 25900982, 26091241]; GHR (BioGRID) [PMID 17500058, 22034227, 23607312]; GLI1 (BioGRID) [PMID 25632159, 28562331, 31278361]; GLI2 (IntAct/BioGRID) [PMID 25670079, 29429990]; GLI3 (BioGRID) [PMID 16371461, 16705181, 29429990]; GOPC (BioGRID) [PMID 25900982]; GPATCH8 (BioGRID) [PMID 25900982]; GPR161 (IntAct/BioGRID) [PMID 28514442, 33961781]; GPRASP2 (IntAct/BioGRID) [PMID 19615732].
BTRC interacts with GPT2 (BioGRID) [PMID 33961781]; GRN (IntAct) [PMID 32814053]; GSK3B (BioGRID) [PMID 10228155, 24451375]; H2AC20 (BioGRID) [PMID 36199071]; H2BC21 (BioGRID) [PMID 36199071]; H4C1 (BioGRID) [PMID 36199071]; H4C11 (BioGRID) [PMID 36199071]; H4C12 (BioGRID) [PMID 36199071]; H4C13 (BioGRID) [PMID 36199071]; H4C14 (BioGRID) [PMID 36199071]; H4C15 (BioGRID) [PMID 36199071]; H4C16 (BioGRID) [PMID 36199071]; H4C2 (BioGRID) [PMID 36199071]; H4C3 (BioGRID) [PMID 36199071]; H4C4 (BioGRID) [PMID 36199071]; H4C5 (BioGRID) [PMID 36199071]; H4C6 (BioGRID) [PMID 36199071]; H4C8 (BioGRID) [PMID 36199071]; H4C9 (BioGRID) [PMID 36199071]; HBE1 (BioGRID) [PMID 36199071]; HCFC1 (BioGRID) [PMID 25900982]; HDGFL2 (BioGRID) [PMID 36199071]; HERC3 (BioGRID) [PMID 36598329]; HERC5 (BioGRID) [PMID 35671810]; HEY2 (BioGRID) [PMID 17217622].
BTRC interacts with HINT1 (BioGRID) [PMID 26520111]; HIPK2 (BioGRID/HPRD) [PMID 18765672]; HIVEP1 (IntAct/BioGRID) [PMID 19615732, 25332235, 25900982, 26091241, 28514442, 33961781]; HIVEP2 (IntAct/BioGRID) [PMID 19615732, 25900982, 26091241, 28514442, 33961781]; HNF4A (BIND) [PMID 14988562]; HNRNPA0 (BioGRID) [PMID 36199071]; HNRNPA1 (BioGRID) [PMID 36199071]; HNRNPA2B1 (BioGRID) [PMID 36199071]; HNRNPA3 (BioGRID) [PMID 25900982, 36199071]; HNRNPAB (BioGRID) [PMID 25900982, 36199071]; HNRNPC (IntAct/BioGRID) [PMID 21988832, 36199071]; HNRNPD (BioGRID) [PMID 23530064, 25900982, 36199071]; HNRNPDL (BioGRID) [PMID 36199071]; HNRNPF (BioGRID) [PMID 36199071]; HNRNPH1 (BioGRID) [PMID 26760575, 36199071]; HNRNPH3 (BioGRID) [PMID 36199071]; HNRNPK (IntAct/BioGRID) [PMID 21988832, 36199071]; HNRNPL (BioGRID) [PMID 36199071]; HNRNPM (BioGRID) [PMID 36199071]; HNRNPR (BioGRID) [PMID 36199071]; HNRNPU (BioGRID/HPRD) [PMID 11850407, 20797629, 25332235, 25900982, 27861801, 33961781 and 1 more]; HNRNPUL1 (BioGRID) [PMID 36199071]; HNRNPUL2 (BioGRID) [PMID 25900982, 36199071]; HRAS (BioGRID) [PMID 19240121]; HRNR (BioGRID) [PMID 36199071].
BTRC interacts with HSDL2 (BioGRID) [PMID 36199071]; HSF1 (BioGRID) [PMID 18794143]; HSP90AA1 (BioGRID) [PMID 22939624]; HSP90AB1 (IntAct/BioGRID) [PMID 22939624, 36199071]; HSPA1A (BioGRID) [PMID 36199071]; HSPA1B (BioGRID) [PMID 36199071]; HSPA5 (BioGRID) [PMID 36199071]; HSPA7 (BioGRID) [PMID 36199071]; HSPA8 (BioGRID) [PMID 36199071]; HSPA9 (BioGRID) [PMID 36199071]; HSPB1 (BioGRID) [PMID 25900982]; HSPD1 (BioGRID) [PMID 36199071]; ICE1 (IntAct/BioGRID) [PMID 21900206]; IFNAR1 (IntAct/BioGRID) [PMID 18056411, 21173164, 28514442, 33961781]; IFNLR1 (BioGRID) [PMID 33961781]; IGF2BP1 (BioGRID) [PMID 16778892, 36199071]; IGF2BP2 (BioGRID) [PMID 36199071]; IGF2BP3 (BioGRID) [PMID 36199071]; IGHG1 (IntAct) [PMID 19615732]; IGHM (BioGRID) [PMID 19615732]; IGKV1-27 (BioGRID) [PMID 36199071]; IGKV2D-40 (BioGRID) [PMID 36199071]; IKBKB (DIP/BioGRID) [PMID 11158290, 17213322, 19656241, 20797629]; IKBKG (BioGRID) [PMID 19656241]; IL10RA (IntAct/BioGRID) [PMID 22087322, 32296183].
BTRC interacts with IL12RB1 (BioGRID) [PMID 33961781]; IL17RA (BioGRID) [PMID 33961781]; IL17RD (IntAct/BioGRID) [PMID 28514442, 33961781]; ILF2 (BioGRID) [PMID 36199071]; ILF3 (BioGRID) [PMID 36199071]; IMPDH2 (BioGRID) [PMID 36199071]; INAVA (IntAct/BioGRID) [PMID 29420262]; INKA1 (BioGRID) [PMID 33961781]; INTU (IntAct/BioGRID) [PMID 28514442]; IRAK1 (BioGRID) [PMID 22851693]; IRS1 (BioGRID) [PMID 30240640]; JPH3 (IntAct) [PMID 32814053]; JTB (BIND) [PMID 15070733, 15735746]; JUN (BIND) [PMID 15546613, 16007074]; JUP (BioGRID/HPRD) [PMID 10803460, 25900982, 37689310]; KANK2 (BioGRID) [PMID 25900982]; KAT5 (BIND) [PMID 15829968]; KDR (BioGRID) [PMID 21402774, 22711876]; KEAP1 (IntAct/BioGRID) [PMID 19615732, 25900982, 35088844]; KHDRBS1 (BioGRID) [PMID 36199071]; KHDRBS2 (IntAct/BioGRID) [PMID 28514442, 33961781]; KIF20A (IntAct/BioGRID) [PMID 28514442, 33961781]; KLHDC2 (BIND) [PMID 12820959]; KMT5A (BioGRID) [PMID 26666832]; KPLCE (BioGRID) [PMID 37689310].
BTRC interacts with KPNA1 (BioGRID) [PMID 33961781]; KPRP (BioGRID) [PMID 36199071, 37689310]; KRAS (BioGRID) [PMID 24709419]; KRT79 (IntAct/BioGRID) [PMID 19615732]; LARP1 (BioGRID) [PMID 36199071]; LDHB (BioGRID) [PMID 36199071]; LGALS1 (BioGRID) [PMID 37689310]; LGALS7 (BioGRID) [PMID 37689310]; LGALS7B (BioGRID) [PMID 37689310]; LINC00511 (BioGRID) [PMID 31417312]; LPCAT1 (BioGRID) [PMID 21068446]; LPIN1 (BioGRID) [PMID 28049764, 28483528]; LPIN2 (BioGRID) [PMID 33961781]; LRRC47 (BioGRID) [PMID 25900982]; LRRC49 (BioGRID) [PMID 25900982]; LSM12 (BioGRID) [PMID 36199071]; LSM4 (BioGRID) [PMID 36199071]; LSP1 (IntAct/BioGRID) [PMID 28514442, 33961781]; LUC7L2 (BioGRID) [PMID 37689310]; LYZ (BioGRID) [PMID 36199071]; LZTS2 (BioGRID) [PMID 33420362]; MAGED1 (BioGRID) [PMID 25900982]; MAP1S (IntAct/BioGRID) [PMID 25900982, 28514442, 33961781]; MAP2K1 (IntAct/BioGRID) [PMID 24211253]; MAP3K2 (BioGRID) [PMID 26884171].
BTRC interacts with MAP3K5 (BioGRID) [PMID 30031111]; MAP3K7 (BioGRID) [PMID 33962073]; MAPK1 (BioGRID) [PMID 34703820]; MAPK11 (BioGRID) [PMID 34703820]; MAPK13 (BioGRID) [PMID 34703820]; MAPK14 (BioGRID) [PMID 20797629, 23532963, 34703820]; MAPK6 (BioGRID) [PMID 34703820]; MAPK9 (BioGRID) [PMID 34703820]; MAST2 (BioGRID) [PMID 25900982]; MAST3 (BioGRID) [PMID 25900982]; MATR3 (BioGRID) [PMID 36199071]; MBD2 (BIND) [PMID 14633992]; MBD3 (BIND/BioGRID) [PMID 14633992, 33016927]; MCCC2 (BioGRID) [PMID 37689310]; MCL1 (BioGRID) [PMID 17387146, 19150432]; MCM7 (BioGRID) [PMID 37689310]; MDM2 (IntAct/BioGRID) [PMID 20708156]; MDN1 (BioGRID) [PMID 25900982]; MERTK (BioGRID) [PMID 36736316]; MISP (BioGRID) [PMID 36199071]; MITF (BioGRID) [PMID 36608670]; MKI67 (BioGRID) [PMID 36199071]; MLPH (IntAct/BioGRID) [PMID 28514442, 33961781]; MOV10 (BioGRID) [PMID 22658674, 36199071]; MPRIP (IntAct/BioGRID) [PMID 28514442, 33961781].
BTRC interacts with MRPL12 (BioGRID) [PMID 25900982]; MRPL15 (BioGRID) [PMID 25900982]; MRPL21 (BioGRID) [PMID 25900982]; MRPL24 (BioGRID) [PMID 25900982]; MRPL37 (BioGRID) [PMID 25900982]; MRPL38 (BioGRID) [PMID 25900982]; MRPL4 (BioGRID) [PMID 25900982]; MRPL40 (BioGRID) [PMID 25900982]; MRPL41 (BioGRID) [PMID 25900982]; MRPL44 (BioGRID) [PMID 25900982]; MRPL47 (BioGRID) [PMID 25900982]; MRPL48 (BioGRID) [PMID 25900982]; MRPL49 (BioGRID) [PMID 25900982]; MRPS18A (BioGRID) [PMID 25900982]; MRPS22 (BioGRID) [PMID 25900982]; MRPS27 (BioGRID) [PMID 25900982]; MRPS31 (BioGRID) [PMID 25900982]; MRPS34 (BioGRID) [PMID 25900982]; MRPS35 (BioGRID) [PMID 25900982]; MSI2 (BioGRID) [PMID 35073459]; MSRB3 (BioGRID) [PMID 37689310]; MTDH (BioGRID) [PMID 28049764]; MTR (BioGRID) [PMID 25900982]; MTSS1 (BioGRID) [PMID 24318128]; MXI1 (IntAct/BioGRID) [PMID 28514442, 29507620, 33961781].